Gene list: regulation of engulfment of apoptotic cell (GO:1901074)
Species: Caenorhabditis elegans
Database: WormEnrichr library GO Biological Process AutoRIF Predicted zscore
Set type: genes predicted for the term from their co-expression with genes already linked to it

Genes (200):
scc-3, F33E11.3, daz-1, slfl-5, unc-71, znf-236, puf-3, W04A8.6, chs-1, nefr-1, rme-2, egg-3, orc-1, cbd-1, crml-1, dab-1, mask-1, M03C11.3, sqv-5, sur-2, gln-5, pdzd-8, npp-14, gsox-1, hum-1,
pis-1, F31F6.2, puf-10, vab-1, mrp-4, gla-3, car-1, dagl-2, bath-40, fcho-1, lin-45, tbcd-1, ima-2, npp-7, kin-4, F31F6.1, acly-2, unc-40, egl-27, srgp-1, wdr-5.3, rin-1, mex-5, F56C9.10, gei-17,
gex-3, mtm-3, glp-1, F43D2.2, efa-6, rbm-26, picc-1, egg-2, cpg-1, gld-4, M106.2, rskn-1, cbpl-1, clk-2, F26G1.1, M04F3.5, mex-1, F41H10.3, F19B10.5, scav-2, nhl-2, T23B12.6, Y65A5A.2, cye-1, fzr-1,
rlbp-1, acs-13, C50E3.5, F13B12.6, memi-3, par-3, R04D3.3, pole-1, C01F1.6, inpp-4B, cyld-1, parp-1, F45F2.10, lotr-1, puf-5, acs-4, hmp-1, pup-2, cey-2, zyg-9, mrck-1, T19B4.5, cgh-1, mre-11, cip-2A,
zif-1, egg-1, nhr-66, let-765, hmp-2, tmem-131, Y59A8B.21, lst-6, M01B12.4, bltp-2, wago-1, sel-5, rict-1, ptr-2, aka-1, marc-3, ZK688.5, gon-14, B0511.12, ztf-20, egg-6, ing-3, R10H10.7, xnd-1, rcor-1,
npp-9, bris-1, mel-11, puf-11, lin-41, nmy-2, ced-3, tol-1, Y50D7A.8, lat-1, F55A11.7, C50F2.2, Y56A3A.16, F53C11.5, K12D12.5, dhhc-8, D1044.6, tres-1, F54E12.2, ppm-1.D, maco-1, pqn-59, pod-1, C06A1.4, ttc-17,
sin-3, gldi-2, C32D5.10, K09E3.7, T24D1.3, F54D11.3, usp-48, C27D9.1, C50B6.3, lin-36, mtm-6, ptc-1, rnp-8, tbc-9, rev-3, sumv-1, cept-2, hrde-1, zyg-11, memi-2, pqn-20, F31F6.3, apr-1, cpg-2, him-1,
dgtr-1, memi-1, Y48G1C.8, ikke-1, rig-4, Y41D4B.4, dgk-4, let-526, num-1, Y73B3A.1, gld-1, smc-4, gfat-2, nos-1, T11G6.5, F26F2.7, pipp-4P, mel-28, oma-2, gfat-1, nfx-1, sup-17, sax-7, wnk-1, let-711
